Organism: Homo sapiens
Source: Enrichr library Rare Diseases AutoRIF Gene Lists
Set type: genes associated with a disease
Resource: https://amp.pharm.mssm.edu/geneshot/

Genes (52):
- FOXL2 (forkhead box L2)
- AMH (anti-Mullerian hormone)
- WT1 (WT1 transcription factor)
- DHH (desert hedgehog signaling molecule)
- NR5A1 (nuclear receptor subfamily 5 group A member 1)
- SF1 (splicing factor 1)
- COIL (coilin)
- CYP19A1 (cytochrome P450 family 19 subfamily A member 1)
- VIP (vasoactive intestinal peptide)
- FURIN (furin, paired basic amino acid cleaving enzyme)
- SOX10 (SRY-box transcription factor 10)
- SOX3 (SRY-box transcription factor 3)
- SRD5A2 (steroid 5 alpha-reductase 2)
- HHAT (hedgehog acyltransferase)
- SOX2 (SRY-box transcription factor 2)
- FGF9 (fibroblast growth factor 9)
- SOX9 (SRY-box transcription factor 9)
- SOX1 (SRY-box transcription factor 1)
- SRI (sorcin)
- STAR (steroidogenic acute regulatory protein)
- MAGEB4 (MAGE family member B4)
- SRY (sex determining region Y)
- SALL4 (spalt like transcription factor 4)
- STRA8 (stimulated by retinoic acid 8)
- ZFY (zinc finger protein Y-linked)
- NR0B1 (nuclear receptor subfamily 0 group B member 1)
- CYP17A1 (cytochrome P450 family 17 subfamily A member 1)
- RSPO1 (R-spondin 1)
- ROCK1 (Rho associated coiled-coil containing protein kinase 1)
- MAGEB1 (MAGE family member B1)
- DMRT1 (doublesex and mab-3 related transcription factor 1)
- PRL (prolactin)
- CYP11A1 (cytochrome P450 family 11 subfamily A member 1)
- AFP (alpha fetoprotein)
- MAP3K1 (mitogen-activated protein kinase kinase kinase 1)
- SPRY2 (sprouty RTK signaling antagonist 2)
- RBMY1A1 (RNA binding motif protein Y-linked family 1 member A1)
- SHH (sonic hedgehog signaling molecule)
- GATA4 (GATA binding protein 4)
- GPC3 (glypican 3)
- KITLG (KIT ligand)
- PRKX (protein kinase cAMP-dependent X-linked catalytic subunit)
- CD68 (CD68 molecule)
- SMS (spermine synthase)
- RHO (rhodopsin)
- CD34 (CD34 molecule)
- PGD (phosphogluconate dehydrogenase)
- PRKY (protein kinase Y-linked (pseudogene))
- MOS (MOS proto-oncogene, serine/threonine kinase)
- ZFX (zinc finger protein X-linked)
- CYP11B1 (cytochrome P450 family 11 subfamily B member 1)
- WNT4 (Wnt family member 4)

Gene set: 46 XX testicular disorder of sex development
